SIN3-HDAC-SAP30-ARID4 complex
Homo sapiens, Harmonizome dataset CORUM Protein Complexes

Link: http://mips.helmholtz-muenchen.de/genre/proj/corum/complexdetails.html?id=596
Set type: protein complex
Association: protein-protein complex associations from curated complexes
Measurement: association by literature curation

Genes (7):
- ARID4B (AT-rich interaction domain 4B)
- HDAC1 (histone deacetylase 1)
- HDAC2 (histone deacetylase 2)
- RBBP4 (RB binding protein 4, chromatin remodeling factor)
- RBBP7 (RB binding protein 7, chromatin remodeling factor)
- SAP30 (Sin3A associated protein 30)
- SIN3A (SIN3 transcription regulator family member A)
